# Frs2-mediated activation

Organism: Rattus norvegicus
Source: Reactome, Enrichment Map gene sets
Note: members projected from human orthologs

Genes (12):
Crkl, Rap1a, Mapk3, Mapk1, Ywhab, Ngf, Map2k2, Braf, Rapgef1, Frs2, Map2k1, Ntrk1

Identifier: 10184693
